# positive regulation of transcription by RNA polymerase II

Organism: Xenopus laevis
Source: Gene Ontology annotations
Aspect: biological process
Evidence codes: IDA direct assay; IEA electronic annotation; IGI genetic interaction; IMP mutant phenotype; ISS sequence or structural similarity

Any process that activates or increases the frequency, rate or extent of transcription from an RNA polymerase II promoter.

Genes annotated directly (35):
- meis3.L (Meis homeobox 3 L homeolog): acts upstream of or within, IMP PMID:11566847; IMP PMID:11566848; IEA
- mef2a.L (myocyte enhancer factor 2A L homeolog): acts upstream of or within, IMP PMID:7813786; IEA
- vegt.L (vegt protein L homeolog): acts upstream of or within, IDA PMID:12361977
- gata5.S (GATA binding protein 5 S homeolog): acts upstream of or within, IDA PMID:9566909
- wnt3a.S (Wnt family member 3A S homeolog): acts upstream of or within, IDA (part of canonical Wnt signaling pathway) PMID:18945944
- foxh1.L (forkhead box H1 L homeolog): acts upstream of or within, IDA PMID:10349617; IDA PMID:10473623; IMP PMID:11937490; IDA PMID:14729957; 1 more
- sox17b.S (SRY (sex determining region Y)-box 17 beta, gene 1 S homeolog): acts upstream of or within, IMP PMID:10549281; IMP PMID:15163629; IMP PMID:16193513; IMP PMID:16278889; 1 more
- meis1.S (Meis homeobox 1 S homeolog): acts upstream of or within, IGI with pbx1.S PMID:11960001; IDA PMID:16631621; IEA
- lhx1.L (LIM homeobox 1 L homeolog): acts upstream of or within, IDA PMID:10926781; IDA PMID:11291848; IGI with mix1.S PMID:12710967
- lmo4.2.L (LIM domain only 4, gene 2 L homeolog): acts upstream of or within, IMP PMID:14651938; IEA
- irx1.L (iroquois homeobox 1 L homeolog): acts upstream of or within, IDA PMID:12385755; IMP PMID:14681193
- e2f4.S (E2F transcription factor 4 S homeolog): acts upstream of or within, IMP PMID:24934224
- sox17a.L (SRY-box 17 alpha L homeolog): acts upstream of or within, IMP PMID:15163629; IMP PMID:19003160
- gata4.S (GATA binding protein 4 S homeolog): acts upstream of or within, IDA PMID:9566909
- tbx1.S (T-box 1 S homeolog): acts upstream of or within, IDA PMID:22354841
- znf143.S (zinc finger protein 143 S homeolog): acts upstream of or within, IDA PMID:9566884
- foxh1.2.L (forkhead box H1, gene 2 L homeolog): acts upstream of or within, IDA PMID:12050132; IDA PMID:14729957; IEA
- zic1.S (Zic family zinc finger 1 S homeolog): acts upstream of or within, IMP PMID:16871635; IMP PMID:16892174; IDA PMID:9655809
- dvl2.L (dishevelled segment polarity protein 2 L homeolog): acts upstream of or within, IGI with fzd7.L PMID:10906785
- tbxt.S (T-box transcription factor T S homeolog): acts upstream of or within, IMP PMID:11869292
- tp53.L (tumor protein p53 L homeolog): acts upstream of or within, IMP PMID:17727835; ISS | involved in, IMP PMID:17727835; ISS
- wnt8b.S (Wnt family member 8B S homeolog): acts upstream of or within, IGI with fzd7.L PMID:10906785; IEA
- sia1.L (siamois homeodomain 1 L homeolog): acts upstream of or within, IMP PMID:11578862; IMP PMID:9371792
- pbx1.S (pre-B-cell leukemia homeobox 1 S homeolog): acts upstream of or within, IGI with meis1.S PMID:11960001; IDA PMID:16631621
- gtf2ird1.S (GTF2I repeat domain containing 1 S homeolog): acts upstream of or within, IDA PMID:11937490; IDA PMID:18922797
- thrb.L (thyroid hormone receptor, beta L homeolog): acts upstream of or within, IDA PMID:7590246
- nap1l1.S (nucleosome assembly protein 1 like 1 S homeolog): acts upstream of or within, IDA PMID:14550533; IMP PMID:15811954
- irx2.L (iroquois homeobox 2 L homeolog): acts upstream of or within, IDA PMID:12385755; IMP PMID:9427752
- irx3.L (iroquois homeobox 3 L homeolog): acts upstream of or within, IDA PMID:12385755
- fzd7.L (frizzled class receptor 7 L homeolog): acts upstream of or within, IGI with dvl2.L PMID:10906785
- sox9.S (SRY-box 9 S homeolog): acts upstream of or within, IMP PMID:12812785; IMP PMID:15464575
- mcidas.S (multiciliate differentiation and DNA synthesis associated cell cycle protein S homeolog): acts upstream of or within, IDA PMID:22231168; IDA PMID:24934224
- srf.L (serum response factor L homeolog): acts upstream of or within, IEA; ISS
- sox7.L (SRY-box 7 L homeolog): acts upstream of or within, IMP PMID:15680368; IMP PMID:17608734
- wnt8a.L (Wnt family member 8A L homeolog): acts upstream of or within, IDA (part of canonical Wnt signaling pathway) PMID:18945944; IMP (part of anterior/posterior axis specification) PMID:19623617; IEA

Genes annotated directly: acts upstream of or within, IEA (105):
- isl2.S (ISL LIM homeobox 2 S homeolog)
- stat6.S (signal transducer and activator of transcription 6 S homeolog)
- mef2a.S (myocyte enhancer factor 2A S homeolog)
- irf6.2.L (interferon regulatory factor 6, gene 2 L homeolog)
- ndp.S (norrin cystine knot growth factor NDP S homeolog)
- irf4.S (interferon regulatory factor 4 S homeolog)
- zmiz2.L (zinc finger MIZ-type containing 2 L homeolog)
- pdx1.S (pancreatic and duodenal homeobox 1 S homeolog)
- pdx1.L (pancreatic and duodenal homeobox 1 L homeolog)
- srf.S (serum response factor S homeolog)
- tbl1xr1.L (transducin (beta)-like 1 X-linked receptor 1 L homeolog)
- myocd.S (myocardin S homeolog)
- nfat5.S (nuclear factor of activated T cells 5 S homeolog)
- ep300.S (E1A binding protein p300 S homeolog)
- wnt8b.L (Wnt family member 8B L homeolog)
- runx3.S (RUNX family transcription factor 3 S homeolog)
- lmo4.S (LIM domain only 4, gene 1 S homeolog)
- pax6.L (paired box 6 L homeolog)
- kdm1a.L (lysine (K)-specific demethylase 1A L homeolog)
- bptf.L (bromodomain PHD finger transcription factor L homeolog)
- isl1.S (ISL LIM homeobox 1 S homeolog)
- mef2c.L (MADS box transcription enhancer factor 2, polypeptide C (myocyte enhancer factor 2C) L homeolog)
- crebbp.L (CREB binding protein L homeolog)
- pknox2.S (PBX/knotted 1 homeobox 2 S homeolog)
- stat6.L (signal transducer and activator of transcription 6 L homeolog)
- irf8.L (interferon regulatory factor 8 L homeolog)
- sp7.L (Sp7 transcription factor L homeolog)
- nkx2-4.L (NK2 homeobox 4 L homeolog)
- sall1.L (spalt-like transcription factor 1 L homeolog)
- pknox1.S (PBX/knotted 1 homeobox 1 S homeolog)
- mrtfb.L (myocardin related transcription factor B L homeolog)
- myos.S (myoskeletin S homeolog)
- usf2.S (upstream transcription factor 2, c-fos interacting S homeolog)
- irf3.L (interferon regulatory factor 3 L homeolog)
- phox2b.S (paired like homeobox 2B S homeolog)
- mef2c.S (MADS box transcription enhancer factor 2, polypeptide C (myocyte enhancer factor 2C) S homeolog)
- ppargc1a.L (PPARG coactivator 1 alpha L homeolog)
- bptf.S (bromodomain PHD finger transcription factor S homeolog)
- maml2.S (mastermind like transcriptional coactivator 2 S homeolog)
- irf5.S (interferon regulatory factor 5 S homeolog)
- inhba.S (inhibin subunit beta A S homeolog)
- irf8.S (interferon regulatory factor 8 S homeolog)
- nhlh1.L (nescient helix-loop-helix 1 L homeolog)
- usf2.L (upstream transcription factor 2, c-fos interacting L homeolog)
- runx1.L (RUNX family transcription factor 1 L homeolog)
- pknox1.L (PBX/knotted 1 homeobox 1 L homeolog)
- isl2.L (ISL LIM homeobox 2 L homeolog)
- atmin.L (ATM interactor L homeolog)
- crebbp.S (CREB binding protein S homeolog)
- mrtfb.S (myocardin related transcription factor B S homeolog)
- maml2.L (mastermind like transcriptional coactivator 2 L homeolog)
- nfat5.L (nuclear factor of activated T cells 5 L homeolog)
- mef2d.L (myocyte enhancer factor 2D L homeolog)
- maml1.L (mastermind like transcriptional coactivator 1 L homeolog)
- wnt8a.S (Wnt family member 8A S homeolog)
- nhlh1.S (nescient helix-loop-helix 1 S homeolog)
- zmiz1.L (zinc finger, MIZ-type containing 1 L homeolog)
- myocd.L (myocardin L homeolog)
- irf6.S (interferon regulatory factor 6 S homeolog)
- meox2.L (mesenchyme homeobox 2 L homeolog)
- rax2.S (retina and anterior neural fold homeobox 2 S homeolog)
- nr2e3.S (nuclear receptor subfamily 2 group E member 3 S homeolog)
- bmpr2.S (bone morphogenetic protein receptor type II S homeolog)
- runx2.L (RUNX family transcription factor 2 L homeolog)
- irf9.S (interferon regulatory factor 9 S homeolog)
- nkx2-4.S (NK2 homeobox 4 S homeolog)
- pknox2.L (PBX/knotted 1 homeobox 2 L homeolog)
- tbl1xr1.S (transducin (beta)-like 1 X-linked receptor 1 S homeolog)
- rax2.L (retina and anterior neural fold homeobox 2 L homeolog)
- lmo4.L (LIM domain only 4, gene 1 L homeolog)
- coe3l.L (COE3-like L homeolog)
- e4f1.S (E4F transcription factor 1 S homeolog)
- irf5.L (interferon regulatory factor 5 L homeolog)
- irf10.L (interferon regulatory factor 10 L homeolog)
- rnf4.L (ring finger protein 4 L homeolog)
- rax.S (retina and anterior neural fold homeobox S homeolog)
- mef2d.S (myocyte enhancer factor 2D S homeolog)
- sall1.S (spalt-like transcription factor 1 S homeolog)
- lrp5.L (LDL receptor related protein 5 L homeolog)
- pparg.L (peroxisome proliferator activated receptor gamma L homeolog)
- ep300.L (E1A binding protein p300 L homeolog)
- inhba.L (inhibin subunit beta A L homeolog)
- irf9.L (interferon regulatory factor 9 L homeolog)
- maml3.S (mastermind like transcriptional coactivator 3 S homeolog)
- e4f1.L (E4F transcription factor 1 L homeolog)
- ppargc1a.S (PPARG coactivator 1 alpha S homeolog)
- rnf4.S (ring finger protein 4 S homeolog)
- phox2a.S (paired like homeobox 2A S homeolog)
- ndp.L (norrin cystine knot growth factor NDP L homeolog)
- meox2.S (mesenchyme homeobox 2 S homeolog)
- irf3.S (interferon regulatory factor 3 S homeolog)
- zeb2.S (zinc finger E-box binding homeobox 2 S homeolog)
- myos.L (myoskeletin L homeolog)
- sp7.S (Sp7 transcription factor S homeolog)
- phox2b.L (paired like homeobox 2B L homeolog)
- nkx2-1.L (NK2 homeobox 1 L homeolog)
- lrp6.L (LDL receptor related protein 6 L homeolog)
- meis2.L (Meis homeobox 2 L homeolog)
- sall4.L (spalt-like transcription factor 4 L homeolog)
- rax.L (retina and anterior neural fold homeobox L homeolog)
- mlx.L (MLX, MAX dimerization protein L homeolog)
- zmiz2.S (zinc finger MIZ-type containing 2 S homeolog)
- runx1.S (RUNX family transcription factor 1 S homeolog)
- pax6.S (paired box 6 S homeolog)
- mlx.S (MLX, MAX dimerization protein S homeolog)

Genes annotated directly: acts upstream of or within, ISS (53):
- znf750.L (zinc finger protein 750 L homeolog)
- myod1.S (myogenic differentiation 1 S homeolog)
- chuk.S (component of inhibitor of nuclear factor kappa B kinase complex S homeolog)
- brd4.L (bromodomain containing 4 L homeolog)
- tcf3.L (transcription factor 3 L homeolog)
- rfx7.L (regulatory factor X7 L homeolog)
- nap1l1.L (nucleosome assembly protein 1 like 1 L homeolog)
- purb.S (purine-rich element binding protein B S homeolog)
- rela.L (RELA proto-oncogene, NF-kB subunit L homeolog)
- pik3r1.S (phosphoinositide-3-kinase regulatory subunit 1 S homeolog)
- rbmx.S (RNA binding motif protein X-linked S homeolog)
- pelp1.L (proline, glutamate and leucine rich protein 1 L homeolog)
- foxo1.L (forkhead box O1 L homeolog)
- foxc1.L (forkhead box C1 L homeolog)
- tbx1.L (T-box 1 L homeolog)
- sox9.L (SRY-box 9 L homeolog)
- sox12.S (SRY-box 12 S homeolog)
- foxo3.L (forkhead box O3 L homeolog)
- foxc2.S (forkhead box C2 S homeolog)
- rnf10.S (ring finger protein 10 S homeolog)
- sox17a.S (SRY-box alpha 17 S homeolog)
- nkx3-1.S (NK3 homeobox 1 S homeolog)
- tcf21.L (transcription factor 21 L homeolog)
- foxn4.S (forkhead box N4 S homeolog)
- dhx9.L (DEAH-box helicase 9 L homeolog)
- pou2f1.S (POU class 2 homeobox 1 S homeolog)
- brd4.S (bromodomain containing 4 S homeolog)
- irx1.S (iroquois homeobox 1 S homeolog)
- egr1.L (early growth response 1 L homeolog)
- pbx2.L (pre-B-cell leukemia homeobox 2 L homeolog)
- sox2.L (SRY-box 2 L homeolog)
- crx.S (cone-rod homeobox S homeolog)
- foxc2.L (forkhead box C2 L homeolog)
- fgf1.L (fibroblast growth factor 1 L homeolog)
- myod1.L (myogenic differentiation 1 L homeolog)
- nkx3-2.S (NK3 homeobox 2 S homeolog)
- purb.L (purine-rich element binding protein B L homeolog)
- cdk9.S (cyclin-dependent kinase 9 S homeolog)
- gdnf.L (glial cell derived neurotrophic factor L homeolog)
- gli1.S (GLI family zinc finger 1 S homeolog)
- cdx1.S (caudal type homeobox 1 S homeolog)
- nr4a1.L (nuclear receptor subfamily 4 group A member 1 L homeolog)
- cdk9.L (cyclin-dependent kinase 9 L homeolog)
- tfap2b.L (transcription factor AP-2 beta L homeolog)
- rbpj.S (recombination signal binding protein for immunoglobulin kappa J region S homeolog)
- pax2.L (paired box 2 L homeolog)
- akirin1.S (akirin 1 S homeolog)
- mybl1.L (MYB proto-oncogene like 1 L homeolog)
- egr1.S (early growth response 1 S homeolog)
- akirin1.L (akirin 1 L homeolog)
- rtraf.L (RNA transcription, translation and transport factor L homeolog)
- mysm1.L (Myb like, SWIRM and MPN domains 1 L homeolog)
- nkx3-3.S (NK3 homeobox 2 S homeolog)

Genes annotated directly: acts upstream of or within, ISS; IEA (4):
mrtfa.S, meis3.S, gtf2f1.L, lmo4.2.S

Further genes annotated to more specific terms (8):
ppp1r10.S rbpj.L sub1.L sub1.S tox4.L tox4.S wdr82.L wdr82.S

Identifier: GO:0045944
Synonyms: activation of transcription from RNA polymerase II promoter; positive regulation of transcription from Pol II promoter; positive regulation of transcription from RNA polymerase II promoter; stimulation of transcription from RNA polymerase II promoter; up regulation of transcription from RNA polymerase II promoter; up-regulation of transcription from RNA polymerase II promoter
Parent terms: is a regulation of transcription by RNA polymerase II; is a positive regulation of DNA-templated transcription
Regulates: positively regulates transcription by RNA polymerase II
Child terms with annotated genes: positive regulation of transcription of Notch receptor target (6); positive regulation of transcription elongation by RNA polymerase II (10); positive regulation of transcription initiation by RNA polymerase II (2); positive regulation of snRNA transcription by RNA polymerase II (3)
